# cardiac muscle tissue regeneration (GO:0061026)

Organism: Homo sapiens
Source: miEAA, GO Annotations indirect mature

microRNAs (77):
- hsa-miR-1-3p
- hsa-miR-101-3p
- hsa-miR-106a-5p
- hsa-miR-1179
- hsa-miR-1266-3p
- hsa-miR-128-3p
- hsa-miR-1285-3p
- hsa-miR-141-5p
- hsa-miR-144-5p
- hsa-miR-145-5p
- hsa-miR-146a-5p
- hsa-miR-146b-5p
- hsa-miR-1470
- hsa-miR-17-5p
- hsa-miR-181a-5p
- hsa-miR-18a-5p
- hsa-miR-193a-3p
- hsa-miR-19a-3p
- hsa-miR-200b-3p
- hsa-miR-200c-3p
- hsa-miR-20a-5p
- hsa-miR-2115-3p
- hsa-miR-215-5p
- hsa-miR-216a-3p
- hsa-miR-221-3p
- hsa-miR-26b-5p
- hsa-miR-27a-3p
- hsa-miR-27b-3p
- hsa-miR-302b-3p
- hsa-miR-302d-3p
- hsa-miR-3160-5p
- hsa-miR-3180-5p
- hsa-miR-3183
- hsa-miR-3187-5p
- hsa-miR-335-3p
- hsa-miR-34a-5p
- hsa-miR-3681-3p
- hsa-miR-372-3p
- hsa-miR-377-3p
- hsa-miR-378a-3p
- hsa-miR-3960
- hsa-miR-423-5p
- hsa-miR-4292
- hsa-miR-4308
- hsa-miR-4310
- hsa-miR-4446-5p
- hsa-miR-4467
- hsa-miR-4497
- hsa-miR-4530
- hsa-miR-4639-5p
- hsa-miR-4667-3p
- hsa-miR-4723-3p
- hsa-miR-4755-5p
- hsa-miR-4762-5p
- hsa-miR-4789-3p
- hsa-miR-5006-3p
- hsa-miR-513a-5p
- hsa-miR-5189-5p
- hsa-miR-551b-5p
- hsa-miR-605-5p
- hsa-miR-612
- hsa-miR-642a-5p
- hsa-miR-6721-5p
- hsa-miR-675-5p
- hsa-miR-6769b-3p
- hsa-miR-6791-5p
- hsa-miR-6853-5p
- hsa-miR-6860
- hsa-miR-6885-3p
- hsa-miR-7111-3p
- hsa-miR-7152-5p
- hsa-miR-7157-5p
- hsa-miR-8072
- hsa-miR-8485
- hsa-miR-9-5p
- hsa-miR-922
- hsa-miR-939-3p
